# MP_DECREASED_LIVER_TRIGLYCERIDE_LEVEL

Organism: Mus musculus
Source: MSigDB 2026.2.Mm, Mammalian Phenotype Ontology

reduced concentration of naturally occurring esters of three fatty acids and glycerol in the liver; triglycerides are widespread in adipose tissue, commonly circulate in the blood in the form of lipoproteins, and are involved in the process of bidirectional transference of adipose fat and blood glucose with the liverower than normal concentration of triacylglycerols in the liver

Members (92):
- Abhd6 (abhydrolase domain containing 6)
- Acacb (acetyl-Coenzyme A carboxylase beta)
- Acot13 (acyl-CoA thioesterase 13)
- Adipor2 (adiponectin receptor 2)
- Agrp (agouti related neuropeptide)
- Akt1 (Akt serine/threonine kinase 1)
- Akt2 (Akt serine/threonine kinase 2)
- Arv1 (ARV1 homolog, fatty acid homeostasis modulator)
- C1qtnf1 (C1q and tumor necrosis factor related protein 1)
- C1qtnf2 (C1q and tumor necrosis factor related protein 2)
- C1qtnf5 (C1q and tumor necrosis factor related protein 5)
- Cav1 (caveolin 1, caveolae protein)
- Cbl (Cbl proto-oncogene)
- Ccdc3 (coiled-coil domain containing 3)
- Ccdc92 (coiled-coil domain containing 92)
- Ccny (cyclin Y)
- Cd36 (CD36 molecule)
- Cdkal1 (CDK5 regulatory subunit associated protein 1-like 1)
- Ces1d (carboxylesterase 1D)
- Crbn (cereblon)
- Creb3 (cAMP responsive element binding protein 3)
- Cxcl14 (C-X-C motif chemokine ligand 14)
- Cyth3 (cytohesin 3)
- Dgat1 (diacylglycerol O-acyltransferase 1)
- Dgat2 (diacylglycerol O-acyltransferase 2)
- Fabp1 (fatty acid binding protein 1, liver)
- Ffar3 (free fatty acid receptor 3)
- Foxo1 (forkhead box O1)
- Foxo6 (forkhead box O6)
- G0s2 (G0/G1 switch gene 2)
- Gatm (glycine amidinotransferase (L-arginine:glycine amidinotransferase))
- Gpam (glycerol-3-phosphate acyltransferase, mitochondrial)
- Hacl1 (2-hydroxyacyl-CoA lyase 1)
- Helz2 (helicase with zinc finger 2, transcriptional coactivator)
- Hif1an (hypoxia-inducible factor 1, alpha subunit inhibitor)
- Hkdc1 (hexokinase domain containing 1)
- Ilrun (inflammation and lipid regulator with UBA-like and NBR1-like domains)
- Ins2 (insulin II)
- Itprid2 (ITPR interacting domain containing 2)
- Jund (jun D proto-oncogene, AP-1 transcription factor subunit)
- Lep (leptin)
- Lipe (lipase E, hormone sensitive type)
- Lncenc1 (long non-coding RNA, embryonic stem cells expressed 1)
- Lpin1 (lipin 1)
- Lrp6 (low density lipoprotein receptor-related protein 6)
- Lyplal1 (lysophospholipase-like 1)
- Mapk8ip1 (mitogen-activated protein kinase 8 interacting protein 1)
- Mgll (monoglyceride lipase)
- Mlxipl (MLX interacting protein-like)
- Mpzl3 (myelin protein zero-like 3)
- Mtarc1 (mitochondrial amidoxime reducing component 1)
- Mtfmt (mitochondrial methionyl-tRNA formyltransferase)
- Negr1 (neuronal growth regulator 1)
- Nr1d1 (nuclear receptor subfamily 1, group D, member 1)
- Nr2c2 (nuclear receptor subfamily 2, group C, member 2)
- Or4m1 (olfactory receptor family 4 subfamily M member 1)
- Pank1 (pantothenate kinase 1)
- Pck1 (phosphoenolpyruvate carboxykinase 1, cytosolic)
- Phkb (phosphorylase kinase beta)
- Plaat1 (phospholipase A and acyltransferase 1)
- Plaat3 (phospholipase A and acyltransferase 3)
- Plin2 (perilipin 2)
- Plin5 (perilipin 5)
- Pnpla7 (patatin-like phospholipase domain containing 7)
- Pnpla8 (patatin-like phospholipase domain containing 8)
- Pon3 (paraoxonase 3)
- Ppard (peroxisome proliferator activator receptor delta)
- Ppargc1a (peroxisome proliferative activated receptor, gamma, coactivator 1 alpha)
- Prkab1 (protein kinase, AMP-activated, beta 1 non-catalytic subunit)
- Prkar2b (protein kinase, cAMP dependent regulatory, type II beta)
- Prkcd (protein kinase C, delta)
- Ptpn11 (protein tyrosine phosphatase, non-receptor type 11)
- Retn (resistin)
- Scd1 (stearoyl-Coenzyme A desaturase 1)
- Scd2 (stearoyl-Coenzyme A desaturase 2)
- Scp2 (sterol carrier protein 2, liver)
- Serpine1 (serine (or cysteine) peptidase inhibitor, clade E, member 1)
- Sertad2 (SERTA domain containing 2)
- Sik3 (SIK family kinase 3)
- Sis (sucrase isomaltase)
- Slc13a5 (solute carrier family 13 (sodium-dependent citrate transporter), member 5)
- Slc22a18
- Slc25a24 (solute carrier family 25 (mitochondrial carrier, phosphate carrier), member 24)
- Slc27a5 (solute carrier family 27 (fatty acid transporter), member 5)
- Socs2 (suppressor of cytokine signaling 2)
- Sox17 (SRY (sex determining region Y)-box 17)
- Sra1 (steroid receptor RNA activator 1)
- Srebf1 (sterol regulatory element binding transcription factor 1)
- Stard10 (StAR related lipid transfer domain containing 10)
- Tlr4 (toll-like receptor 4)
- Tmem68 (transmembrane protein 68)
- Zbtb22 (zinc finger and BTB domain containing 22)

Exact source: MP:0009356
